# clathrin coat

Organism: Homo sapiens
Source: Harmonizome dataset COMPARTMENTS Curated Protein Localization Evidence Scores
Set type: cellular component
Association: protein-cellular component associations by integrating evidence from manual literature curation
Measurement: association by literature curation

A membrane coat found on coated pits and some coated vesicles; consists of polymerized clathrin triskelions, each comprising three clathrin heavy chains and three clathrin light chains, linked to the membrane via one of the AP adaptor complexes. (Gene Ontology, GO_0030118)

Genes (44):
AFTPH, AP2M1, CLTC, CLTA, NCALD, AP1S1, AP2A1, AP2S1, AP1G2, SYNRG, SGIP1, CLTB, AP2B1, NECAP2, AP1B1, AP1G1, NECAP1, SCLT1, PICALM, AP5M1, AP1M2, AP1M1, STON1-GTF2A1L, STON1, PANK1,
EPS15, GGA1, GGA3, GGA2, SNAP91, GTF2A1L, LRRN3, DAB2, EPS15L1, CLTCL1, AP3M1, AP3M2, AP4B1, STON2, AP2A2, EPN2, AP4M1, ARCN1, IGF2R
